# haematopoietic

Organism: Homo sapiens
Source: Harmonizome dataset GeneRIF Biological Term Annotations
Set type: biological term
Association: gene-biological term associations from literature-supported statements describing functions of genes
Measurement: association by literature curation

Genes (34):
ALK AXIN1 CD34 CD44 CDA CEBPA CLU CPD CXCL12 CXCR3 CXCR4 FBXO7 FLT1 FLT3LG HCLS1 HPGDS IFNG KDM5A KMT2A MAFB MPL MYBL2 NOTCH1 NOX1 POU5F1
RET RUNX1 SFRP1 TBX21 THRA THRB TLR4 VASH1 VDR
